# SMAD3 (SMAD family member 3)

Organism: Homo sapiens
Source: ChEA3 tissue library, upper GI
Content: genes co-expressed with the factor in samples of this tissue

Co-expressed genes (300):
FLII SPINT1 MYH9 ABTB2 FLNB ITGA3 ITGB4 PTPRF KRT87P KRT7 CAP1 PITRM1 ITGB6 KRT80 VCP DLST P4HB TMBIM1 KRT8 C1orf116 RETSAT TNIP1 MAPKAPK2 TMBIM6 INAVA
DIAPH1 KRT18 TNFRSF10B PIP4K2C LRRC8A CDCP1 HTATIP2 NPY4R2 SRXN1 IL22RA1 F11R TRIM16 ANXA2 GPR39 ST14 AEN TGFA ILRUN MYOF SDC4 DHCR24 LDLR MYEOV ACTG1 TAGLN2
RP11-500M8.7 AGRN CAPN2 MYO1E TPD52L2 CCDC71 LAMC2 WDR1 ARHGDIA ACTN4 PVR PLAU SEMA7A SACK1H JAG1 TMED9 LGALS3BP EIF3B SEC61A1 CHRM4 PCDH1 GPRC5D LAMP1 PSAP SERINC2
CHP1 LAMB3 PSMD2 AP2B1 MFSD2A EEF2 ANXA3 ACTBL2 SH3BP4 MYO5B NQO1 ITPR3 IRAK1 ITGB5 JUP ZMYND15 RPN1 SLC7A1 IQGAP1 ADGRG1 PRAG1 FERMT1 CHMP4B CAPN1 G6PD
DAG1 CLDN1 EIF4G1 RP11-516A11.1 LRP10 SEC16A ITGA2 NHSL3 YTHDF1 TMEM250 HLA-B HDLBP TXNRD1 TNFAIP2 ATP2A2 NUP188 RP4-730K3.3 KPNA7 ATP1A1 EZR CORO1C NFKB2 TINAGL1 JOSD1 TDRD7
SRC TBC1D2 APP RP11-108K14.8 DDR1 SERPINB7 SMG5 CTNNA1 ULBP3 MMP14 SLC20A2 RAPGEF1 SENP3 VAMP3 EIF4G2 JPT2 FASN LASP1 EHD4 VDAC1 GARS1 TUBA4A CDH3 TP53TG5 EPHA2
CDH1 LIMK2 PIEZO1 GPRC5A ATG9A GJB3 BAK1 ADAM9 ANKRD52 LAD1 TUFT1 FDFT1 ZNFX1 TRRAP MED15 WWC1 MISP IRF6 HLA-A BAIAP2L1 ARPC1A OAS3 GTF2IP4 MTOR MSN
ARHGEF5 SPR SEPTIN9 APH1A PLEKHB2 ALDOA ZFP57 UBQLN1 TRAF4 PFKP BNIP3P11 CNN2 GYS1 COL17A1 PDIA3 OSMR CAPRIN1 REN SCNN1A ARHGEF18 CANT1 SURF4 RAB35 SLC1A5 LSR
MUL1 RPS6KA4 TTLL12 SLC35C1 SQOR GANAB ALDH1A3 CTD-2010I16.1 PACSIN3 PPIAP19 ENTPD6 GPAT4 UBE3C KRTAP2-3 TIGD3 PKDREJ VDR HLA-C UGT1A3 C3orf36 SERPINE1 MKNK2 CARD11 HSFX1 PLXNB2
CCND1 FURIN RP11-108O10.8 ACTB MICALL1 UGT1A6 SLC39A14 KHNYN EGFR TPM3 KBTBD4 RANGAP1 UBC LRRC59 UNC13D ACLY ARF3 RP11-201K10.3 CYP2S1 UHMK1 SEC23B TPM4 PKM MARS1 CNOT1
PRRC2B AHCY SCD KCNJ5-AS1 PRPS1P2 OR2I1 GEMIN8P4 TNS4 ELF4 SERPINB5 C11orf91 SREBF2 B4GALT5 PSMD3 AP1M2 VSTM5 ANXA11 UGT1A2P AC002985.3 ACTG1P1 CHD8 TAP2 TNFRSF12A RAI1 NPPB
POM121 TSSK6 TM9SF4 INHA CLDN4 COPG1 PGAM1 PRRC2A KCNN4 CELSR2 GCN1 MDFI USP5 BNC1 ITGA6 ICAM1 AMBRA1 CD44 GJA3 RP11-598P20.3 LRATD2 FSTL3 IARS2 KRT8P3 FAHD2P1
